Organism: Candida albicans SC5314
Source: Gene Ontology annotations
Aspect: molecular function
Evidence codes: IEA electronic annotation

Genes annotated directly (1):
- SSK2: enables, IEA

GO term: MAP kinase kinase kinase kinase activity
Catalysis of the phosphorylation of serine and threonine residues in a mitogen-activated protein kinase kinase kinase (MAPKKK), resulting in activation of MAPKKK. MAPKKK signaling pathways relay, amplify and integrate signals from the plasma membrane to the nucleus in response to a diverse range of extracellular stimuli.
Identifier: GO:0008349
Synonyms: MAP4K activity; MAPKKKK
Parent terms: is a protein serine/threonine kinase activity
